establishment of epithelial cell polarity
Homo sapiens, Harmonizome dataset GO Biological Process Annotations 2023

The specification and formation of anisotropic intracellular organization of an epithelial cell. (Gene Ontology, GO_0090162)

Link: http://amigo.geneontology.org/amigo/term/GO_0090162
Set type: biological process
Association: gene-biological process associations from curated gene annotations
Measurement: association by literature curation

Genes (20):
CAMSAP3 CDC42 CYTH1 CYTH3 EZR FBF1 FERMT1 GOLPH3 MSN MYO18A MYO9A NHERF1 OPHN1 PARD3 RAP2A RHOA SH3BP1 SIPA1 SIPA1L3 SYNE4
